# PMC2928709__F4

Organism: Homo sapiens
Source: Harmonizome dataset PFOCR Pathway Figure Associations 2023
Set type: pathway

Observation of the differentially expressed genes on the human cell cycle (A) and transforming growth factor beta (TGFB) signaling pathways (B) modified from Kyoto Encyclopedia of Genes and Genomes (KEGG) (www.genome.jp/kegg/kegg1.html) (Pathway Figure Optical Character Recognition, )

Genes (55):
- PTTG1 (PTTG1 regulator of sister chromatid separation, securin)
- ACVR1 (activin A receptor type 1)
- CHEK2 (checkpoint kinase 2)
- NOG (noggin)
- CDC7 (cell division cycle 7)
- AMH (anti-Mullerian hormone)
- CHEK1 (checkpoint kinase 1)
- SP1 (Sp1 transcription factor)
- CCNE1 (cyclin E1)
- CDK2 (cyclin dependent kinase 2)
- TFDP3 (transcription factor Dp family member 3)
- RB1 (RB transcriptional corepressor 1)
- TNF (tumor necrosis factor)
- EP300 (EP300 lysine acetyltransferase)
- WEE1 (WEE1 G2 checkpoint kinase)
- MCM7 (minichromosome maintenance complex component 7)
- RBL1 (RB transcriptional corepressor like 1)
- SKP1 (S-phase kinase associated protein 1)
- ACVR2B (activin A receptor type 2B)
- ELL (elongation factor for RNA polymerase II)
- MCM2 (minichromosome maintenance complex component 2)
- CCNH (cyclin H)
- PRKDC (protein kinase, DNA-activated, catalytic subunit)
- TP53 (tumor protein p53)
- PARN (poly(A)-specific ribonuclease)
- PPP2CA (protein phosphatase 2 catalytic subunit alpha)
- CDK7 (cyclin dependent kinase 7)
- CDC16 (cell division cycle 16)
- MYC (MYC proto-oncogene, bHLH transcription factor)
- THBS1 (thrombospondin 1)
- PITX2 (paired like homeodomain 2)
- ACVR2A (activin A receptor type 2A)
- SMAD3 (SMAD family member 3)
- CHRD (chordin)
- ABL1 (ABL proto-oncogene 1, non-receptor tyrosine kinase)
- MCM4 (minichromosome maintenance complex component 4)
- E2F1 (E2F transcription factor 1)
- TFDP1 (transcription factor Dp-1)
- CUL1 (cullin 1)
- MDM2 (MDM2 proto-oncogene)
- THBS2 (thrombospondin 2)
- RHOA (ras homolog family member A)
- YWHAG (tyrosine 3-monooxygenase/tryptophan 5-monooxygenase activation protein gamma)
- NODAL (nodal growth differentiation factor)
- MAD2L1 (mitotic arrest deficient 2 like 1)
- FST (follistatin)
- ACVRL1 (activin A receptor like type 1)
- RBX1 (ring-box 1)
- SKP2 (S-phase kinase associated protein 2)
- THBS4 (thrombospondin 4)
- MCM3 (minichromosome maintenance complex component 3)
- SMAD4 (SMAD family member 4)
- DCN (decorin)
- PCNA (proliferating cell nuclear antigen)
- THBS3 (thrombospondin 3)

Study: PMC2928709
Link: https://pfocr.wikipathways.org/figures/PMC2928709__F4.html
